Organism: Homo sapiens
Source: Rat Genome Database disease ontology annotations
Evidence codes: EXP inferred from experiment; IAGP association of genotype and phenotype

Genes annotated directly (1):
- DHFR (dihydrofolate reductase): EXP from CTD; IAGP from ClinVar; IAGP from OMIM; 3 more

Disease: Megaloblastic Anemia due to Dihydrofolate Reductase Deficiency
Identifier: DOID:9003312
Synonyms: CONSTITUTIONAL MEGALOBLASTIC ANEMIA WITH SEVERE NEUROLOGIC DISEASE; DHFR Deficiency; DHFR-RELATED CONDITION
Parent terms: is a megaloblastic anemia
